Organism: Homo sapiens
Source: Harmonizome dataset NURSA Protein Complexes
Set type: protein complex
Association: protein-protein complex associations by identification of protein in complex recovered using IP-MS
Measurement: protein complex by immuno-precipitation followed by mass spectrometry

Genes (208):
ACACA ACTB ACTC1 ALYREF AP2A1 ARHGEF2 B3GLCT C4B CCT2 CCT3 CCT4 CDC5L CHD8 CLASP1 CLTC COPZ1 CPAP CSNK2A1 CSTA DCD DDB1 DDX17 DDX21 DDX24 DDX3X
DDX46 DDX5 DDX50 DDX51 DDX52 DHX15 DHX33 DHX9 DIDO1 DKC1 DLAT DLST DMBT1 DNM2 DNTTIP1 DSG1 DSP DYNC1H1 EBNA1BP2 EEF1A2 EFTUD2 EIF2S1 EIF2S2 ELOB ENO1
EPM2A ESYT1 EXOSC10 EXOSC4 FLNA GAPDH GTF2I H1-1 H1-10 H2AC8 H2BC10 HCFC1 HDAC1 HNRNPA1 HNRNPH2 HNRNPK HNRNPM HNRNPR HNRNPU HRNR HSP90AA1 HSP90AB1 HSP90B1 HSPA1B HSPA5
HSPA6 HSPA8 HSPA9 HSPB1 HSPD1 INTS4 IQGAP1 JUP KARS1 KIF23 KIF5B KIF5C KLC2 KPNA1 KPNB1 LARS1 LAS1L LCN1 LDHA LDHB LMNA LRRC8B LYZ MATR3 MCTP2
MDC1 MIDEAS MKI67 MSH2 MYL12A NAT10 NEK9 NHP2 NOLC1 NONO NOP2 NOP56 NOP58 NPM1 NUCKS1 NUCLEOLIN NUMA1 PBRM1 PCBP2 PCMT1 PDCD11 PDHA1 PDHB PDHX PGK1
PHGDH POLDIP3 POLR1A POLR1G PPFIBP1 PPIB PRKDC PRPF40A PUF60 PUM1 PWP2 RACGAP1 RARS1 RBBP6 RBM15 RBM25 RBM28 RBM39 RBM45 RFC1 RFC4 RIF1 RPL10A RPL11 RPL12
RPL13 RPL15 RPL18 RPL18A RPL19 RPL21 RPL26L1 RPL27 RPL27A RPL31 RPL35 RPL37A RPL7 RPL7A RPLP1 RPLP2 RPS13 RPS14 RPS27A RPS8 RRP12 RRP1B RSBN1L S100A9 SEPTIN9
SF3B3 SFPQ SMARCA5 SMARCC2 SNRNP200 SNRPA1 SPTAN1 SRP14 SRRM1 SUB1 SYMPK TARDBP TBL3 TCOF1 TKT TOP1 TOP1MT TOP2A TOP2B TP53BP1 TPI1 TRIP12 TRMT61B TUBA1B TUBA3E
TUBB TUBB4B UBTF VIM VIRMA WDR36 WNK1 WTAP

Set: BL5913 (NUCKS1)
